GO term: glycoprotein endo-alpha-1,2-mannosidase activity
Species: Bos taurus
Database: Gene Ontology annotations
Description: Catalysis of the hydrolysis of the terminal alpha-glucosyl-(1,3)-mannosyl unit from Glc-Man(9)-(GlcNAc)(2) oligosaccharide component of the glycoprotein produced in the Golgi membrane.
Identifier: GO:0004569
Parent terms: is a alpha-mannosidase activity
Aspect: molecular function
Evidence codes: IEA electronic annotation

Genes annotated directly (1):
- MANEA (mannosidase endo-alpha): enables, IEA
